Organism: Homo sapiens
Source: miEAA, GO Annotations indirect mature

microRNAs (1):
- hsa-miR-335-5p

microRNA set: positive regulation of pro-T cell differentiation (GO:2000176)
